# Germinal Stem cell:Ovary

Organism: Homo sapiens
Source: Enrichr library CellMarker Augmented 2021
Set type: marker genes of a cell type
Resource: http://biocc.hrbmu.edu.cn/CellMarker/

Genes (93):
- ABLIM3 (actin binding LIM protein family member 3)
- ADGRF5 (adhesion G protein-coupled receptor F5)
- ADGRL4 (adhesion G protein-coupled receptor L4)
- ANKRD35 (ankyrin repeat domain 35)
- AXL (AXL receptor tyrosine kinase)
- BATF2 (basic leucine zipper ATF-like transcription factor 2)
- BGN (biglycan)
- C1orf87 (chromosome 1 open reading frame 87)
- C1QTNF5 (C1q and TNF related 5)
- C1R (complement C1r)
- C1S (complement C1s)
- C3 (complement C3)
- C4B (complement C4B (Chido/Rodgers blood group))
- CD9 (CD9 molecule)
- CEBPD (CCAAT enhancer binding protein delta)
- CFH (complement factor H)
- CLU (clusterin)
- COL5A3 (collagen type V alpha 3 chain)
- CRYAB (crystallin alpha B)
- CST3 (cystatin C)
- CTSA (cathepsin A)
- CYB5R3 (cytochrome b5 reductase 3)
- CYP27A1 (cytochrome P450 family 27 subfamily A member 1)
- DDX4 (DEAD-box helicase 4)
- DNAJC15 (DnaJ heat shock protein family (Hsp40) member C15)
- DRC11 (dynein regulatory complex subunit 11)
- DYNLRB1 (dynein light chain roadblock-type 1)
- EHD2 (EH domain containing 2)
- ENKUR (enkurin, TRPC channel interacting protein)
- EPAS1 (endothelial PAS domain protein 1)
- FTH1 (ferritin heavy chain 1)
- FXYD1 (FXYD domain containing ion transport regulator 1)
- GAS2L1 (growth arrest specific 2 like 1)
- GBP1 (guanylate binding protein 1)
- GNA14 (G protein subunit alpha 14)
- GSN (gelsolin)
- HSD17B3 (hydroxysteroid 17-beta dehydrogenase 3)
- HTRA1 (HtrA serine peptidase 1)
- IFI27 (interferon alpha inducible protein 27)
- IFI6 (interferon alpha inducible protein 6)
- IFIT1 (interferon induced protein with tetratricopeptide repeats 1)
- IFIT2 (interferon induced protein with tetratricopeptide repeats 2)
- IFIT3 (interferon induced protein with tetratricopeptide repeats 3)
- IFITM1 (interferon induced transmembrane protein 1)
- IFITM2 (interferon induced transmembrane protein 2)
- IFITM3 (interferon induced transmembrane protein 3)
- IGFBP3 (insulin like growth factor binding protein 3)
- IGFBP7 (insulin like growth factor binding protein 7)
- IL1R1 (interleukin 1 receptor type 1)
- IL34 (interleukin 34)
- LAMA2 (laminin subunit alpha 2)
- LYNX1 (Ly6/neurotoxin 1)
- MAOB (monoamine oxidase B)
- MAP1LC3A (microtubule associated protein 1 light chain 3 alpha)
- MROH2B (maestro heat like repeat family member 2B)
- MT1E (metallothionein 1E)
- MT1L (metallothionein 1L (pseudogene))
- MT1M (metallothionein 1M)
- MT2A (metallothionein 2A)
- MYL9 (myosin light chain 9)
- MYOF (myoferlin)
- OPTN (optineurin)
- PID1 (phosphotyrosine interaction domain containing 1)
- PLSCR4 (phospholipid scramblase 4)
- PLTP (phospholipid transfer protein)
- POSTN (periostin)
- PTGDS (prostaglandin D2 synthase)
- PXDC1 (PX domain containing 1)
- RHOC (ras homolog family member C)
- RIN2 (Ras and Rab interactor 2)
- RNASE1 (ribonuclease A family member 1, pancreatic)
- RRAS (RAS related)
- S100A11 (S100 calcium binding protein A11)
- SCN1B (sodium voltage-gated channel beta subunit 1)
- SDC4 (syndecan 4)
- SERPINA3 (serpin family A member 3)
- SERPINB6 (serpin family B member 6)
- SERPING1 (serpin family G member 1)
- SHISA4 (shisa family member 4)
- SPARC (secreted protein acidic and cysteine rich)
- SPATS2L (spermatogenesis associated serine rich 2 like)
- SYNPO (synaptopodin)
- TEK (TEK receptor tyrosine kinase)
- TEX26 (testis expressed 26)
- TIMP1 (TIMP metallopeptidase inhibitor 1)
- TM4SF1 (transmembrane 4 L six family member 1)
- TMEM219 (transmembrane protein 219)
- TNFSF12 (TNF superfamily member 12)
- VAMP5 (vesicle associated membrane protein 5)
- VWF (von Willebrand factor)
- WBP2 (WW domain binding protein 2)
- ZFP36L1 (ZFP36 like 1 zinc finger CCCH-type)
- ZYX (zyxin)
